Phenotype: sterile F1
Species: Caenorhabditis elegans
Database: WormBase phenotype annotations
Description: Any variation that compromises the reproductive ability of an F1 generation animal.
Identifier: WBPhenotype:0001036
Parent terms: is a sterile progeny

Genes whose perturbation gives this phenotype (70):
- akap-1 (KH domain-containing protein akap-1;Tudor domain-containing protein): (RNAi) WBPaper00025054
- C15H9.4 (Transmembrane and coiled-coil domains protein 2): (RNAi) WBPaper00025054
- cdc-48.3 (ATPase family protein 2 homolog): (RNAi) WBPaper00025054
- chch-3 (MICOS complex subunit MIC19): (RNAi) WBPaper00025054
- csn-5 (COP9 signalosome complex subunit 5): (RNAi) WBPaper00005583; (RNAi) WBPaper00030943
- dcaf-1 (DDB1- and CUL4-associated factor homolog 1): (RNAi) WBPaper00025054
- ddx-10 (ATP-dependent RNA helicase;ATP-dependent rRNA helicase SPB4-like C-terminal extension domain-containing protein): (RNAi) WBPaper00025054
- E02D9.1 (K Homology domain-containing protein): (RNAi) WBPaper00025054
- E02H1.1 (putative dimethyladenosine transferase): (RNAi) WBPaper00025054
- eif-2Bdelta (Translation initiation factor eIF2B subunit delta): (RNAi) WBPaper00025054
- ell-1 (OCEL domain-containing protein): (RNAi) WBPaper00025054
- exos-9 (Exosome complex component RRP45): (RNAi) WBPaper00025054
- F19B6.1 (Phosphoribosyltransferase domain-containing protein;Uridine kinase): (RNAi) WBPaper00025054
- F37A4.6 (uncharacterized protein): (RNAi) WBPaper00025054
- F58G1.2 (C2H2-type domain-containing protein): (RNAi) WBPaper00025054
- figl-1 (AAA domain-containing protein;Fidgetin-like protein 1;Spastin/Vps4 C-terminal domain-containing protein): (RNAi) WBPaper00025054
- fog-1 (RRM domain-containing protein): (RNAi) WBPaper00025054
- gck-1 (Germinal center kinase 1;non-specific serine/threonine protein kinase): (RNAi) WBPaper00035301
- gld-1 (Female germline-specific tumor suppressor gld-1): (RNAi) WBPaper00005966
- gld-3 (Defective in germ line development protein 3): (RNAi) WBPaper00025054
- glh-1 (ATP-dependent RNA helicase glh-1): (RNAi) WBPaper00030943; (RNAi) WBPaper00004229
- glh-2 (ATP-dependent RNA helicase glh-2): (RNAi) WBPaper00004229
- hmg-3 (FACT complex subunit ssrp1-B): (RNAi) WBPaper00025054
- hrpu-1 (B30.2/SPRY domain-containing protein): (RNAi) WBPaper00025054
- idhg-1 (Isocitrate dehydrogenase): (RNAi) WBPaper00025054
- iff-1 (Eukaryotic translation initiation factor 5A;Eukaryotic translation initiation factor 5A-1;Translation elongation factor IF5A C-terminal domain-containing protein): (RNAi) WBPaper00025054
- isw-1 (Chromatin-remodeling complex ATPase chain isw-1): (RNAi) WBPaper00025054
- kdin-1 (KAP NTPase domain-containing protein): (RNAi) WBPaper00025054
- kgb-1 (GLH-binding kinase 1): (RNAi) WBPaper00005583
- ksr-2 (Kinase suppressor of Ras B): (RNAi) WBPaper00005155
- lin-13 (Zinc finger protein lin-13): (RNAi) WBPaper00025054
- lin-14 (Protein lin-14): (RNAi) WBPaper00025054
- lin-38 (C2H2-type domain-containing protein): (RNAi) WBPaper00025054
- M01F1.4 (Transmembrane protein 245): (RNAi) WBPaper00025054
- mct-6 (Major facilitator superfamily (MFS) profile domain-containing protein): (RNAi) WBPaper00025054
- mdf-1 (uncharacterized protein): (RNAi) WBPaper00003830
- mdf-2 (HORMA domain-containing protein;Mitotic spindle assembly checkpoint protein MAD2A): (RNAi) WBPaper00003830
- meg-1 (Protein meg-1): (allele) WBPaper00038112
- mes-1 (Protein mes-1): (allele) WB:WBVar00000461
- mes-2 (Histone-lysine N-methyltransferase mes-2): (allele) WB:WBVar00000462; (RNAi) WBPaper00025054
- mes-3 (Polycomb protein mes-3): (RNAi) WBPaper00025054
- mes-4 (Histone-lysine N-methyltransferase mes-4): (allele) WB:WBVar00000473
- mrpl-9 (Large ribosomal subunit protein bL9m): (allele) WBPaper00028730
- mttu-1 (putative mitochondrial tRNA-specific 2-thiouridylase 1): (RNAi) WBPaper00051536
- ndk-1 (Nucleoside diphosphate kinase): (RNAi) WBPaper00004883
- nhr-114 (Nuclear hormone receptor 114): (RNAi) WBPaper00025054
- nhr-25 (Nuclear hormone receptor family member nhr-25): (RNAi) WBPaper00025054
- orc-4 (ORC (Origin Recognition Complex) subunit): (RNAi) WBPaper00025054
- par-5 (14-3-3 domain-containing protein;14-3-3-like protein 1): (RNAi) WBPaper00005079
- pgl-1 (Guanyl-specific ribonuclease pgl-1): (allele) WBPaper00003186
- polg-1 (DNA-directed DNA polymerase): (allele) WBPaper00053883
- rpa-2 (Replication protein A C-terminal domain-containing protein): (RNAi) WBPaper00025054
- rpl-29 (60S ribosomal protein L29): (RNAi) WBPaper00025054
- rpn-10 (26S proteasome non-ATPase regulatory subunit 4): (allele) WBPaper00028730; (RNAi) WBPaper00028730
- rsp-1 (putative splicing factor, arginine/serine-rich 1): (RNAi) WBPaper00004261
- rsp-2 (putative splicing factor, arginine/serine-rich 2): (RNAi) WBPaper00004261
- rsp-5 (putative splicing factor, arginine/serine-rich 5): (RNAi) WBPaper00004261
- rsp-6 (putative splicing factor, arginine/serine-rich 6): (RNAi) WBPaper00004261
- slc-25A32 (Mitochondrial folate transporter/carrier): (RNAi) WBPaper00025054
- spk-1 (Serine/threonine-protein kinase spk-1): (RNAi) WBPaper00004476
- sqd-1 (RRM domain-containing protein): (RNAi) WBPaper00025054
- srx-45 (Serpentine receptor class X 45): (RNAi) WBPaper00025054
- T05G5.17 (ncRNA): (RNAi) WBPaper00025054
- T22H9.1 (rRNA biogenesis protein RRP36): (RNAi) WBPaper00025054
- ubl-5 (Ubiquitin-like protein 5): (RNAi) WBPaper00025054
- ufd-2 (Ubiquitin conjugation factor E4 ufd-2): (RNAi) WBPaper00028730
- Y39A1A.18 (BHLH domain-containing protein): (RNAi) WBPaper00025054
- Y41D4B.11 (DUF1014-domain-containing protein): (RNAi) WBPaper00025054
- Y48G1C.8 (DUF7747 domain-containing protein): (RNAi) WBPaper00025054
- Y77E11A.7 (Dynein heavy chain;Dynein heavy chain 1, axonemal;PHD finger protein 10;SET domain-containing protein): (RNAi) WBPaper00025054
